# Signaling by EGFRvIII in Cancer

Organism: Homo sapiens
Source: miEAA, miRPathDB Reactome mature

microRNAs (24):
hsa-miR-139-5p, hsa-miR-152-3p, hsa-miR-16-5p, hsa-miR-155-5p, hsa-miR-224-5p, hsa-miR-6894-5p, hsa-miR-200a-3p, hsa-miR-429, hsa-miR-433-3p, hsa-miR-143-3p, hsa-miR-543, hsa-miR-4693-3p, hsa-miR-365a-3p, hsa-let-7a-5p, hsa-miR-200c-3p, hsa-miR-27a-3p, hsa-miR-126-3p, hsa-miR-200b-3p, hsa-miR-3143, hsa-miR-4632-3p, hsa-miR-27b-3p, hsa-miR-378a-3p, hsa-miR-4643, hsa-miR-146a-5p
